# peptidyl-lysine acetylation

Organism: Homo sapiens
Source: Harmonizome dataset GO Biological Process Annotations 2015
Set type: biological process

The acetylation of peptidyl-lysine. (Gene Ontology, GO_0018394)

Genes (103):
- ACTL6A (actin like 6A)
- APBB1 (amyloid beta precursor protein binding family B member 1)
- ATAT1 (alpha tubulin acetyltransferase 1)
- ATF2 (activating transcription factor 2)
- BAG6 (BAG cochaperone 6)
- BLOC1S1 (biogenesis of lysosomal organelles complex 1 subunit 1)
- BRCA2 (BRCA2 DNA repair associated)
- BRD1 (bromodomain containing 1)
- BRD4 (bromodomain containing 4)
- BRD8 (bromodomain containing 8)
- BRPF1 (bromodomain and PHD finger containing 1)
- BRPF3 (bromodomain and PHD finger containing 3)
- CDYL (chromodomain Y like)
- CHD5 (chromodomain helicase DNA binding protein 5)
- CLOCK (clock circadian regulator)
- CPA4 (carboxypeptidase A4)
- CREBBP (CREB binding lysine acetyltransferase)
- CRTC2 (CREB regulated transcription coactivator 2)
- DMAP1 (DNA methyltransferase 1 associated protein 1)
- DR1 (down-regulator of transcription 1)
- ELP3 (elongator acetyltransferase complex subunit 3)
- ELP4 (elongator acetyltransferase complex subunit 4)
- EP300 (EP300 lysine acetyltransferase)
- EP400 (E1A binding protein p400)
- EPC1 (enhancer of polycomb 1)
- GTF3C4 (general transcription factor IIIC subunit 4)
- HAT1 (histone acetyltransferase 1)
- HCFC1 (host cell factor C1)
- ING3 (inhibitor of growth family member 3)
- ING4 (inhibitor of growth family member 4)
- ING5 (inhibitor of growth family member 5)
- IRF4 (interferon regulatory factor 4)
- JADE1 (jade family PHD finger 1)
- JADE2 (jade family PHD finger 2)
- JADE3 (jade family PHD finger 3)
- KANSL1 (KAT8 regulatory NSL complex subunit 1)
- KANSL2 (KAT8 regulatory NSL complex subunit 2)
- KANSL3 (KAT8 regulatory NSL complex subunit 3)
- KAT14 (lysine acetyltransferase 14)
- KAT2A (lysine acetyltransferase 2A)
- KAT2B (lysine acetyltransferase 2B)
- KAT5 (lysine acetyltransferase 5)
- KAT6A (lysine acetyltransferase 6A)
- KAT6B (lysine acetyltransferase 6B)
- KAT7 (lysine acetyltransferase 7)
- KAT8 (lysine acetyltransferase 8)
- KMT2A (lysine methyltransferase 2A)
- LDB1 (LIM domain binding 1)
- LEF1 (lymphoid enhancer binding factor 1)
- MAP3K7 (mitogen-activated protein kinase kinase kinase 7)
- MBD3 (methyl-CpG binding domain protein 3)
- MBIP (MAP3K12 binding inhibitory protein 1)
- MCRS1 (microspherule protein 1)
- MEAF6 (MYST/Esa1 associated factor 6)
- MECP2 (methyl-CpG binding protein 2)
- MED24 (mediator complex subunit 24)
- MORF4L1 (mortality factor 4 like 1)
- MSL1 (MSL complex subunit 1)
- MSL2 (MSL complex subunit 2)
- MSL3 (MSL complex subunit 3)
- MYOD1 (myogenic differentiation 1)
- NAA50 (N-alpha-acetyltransferase 50, NatE catalytic subunit)
- NAA60 (N-alpha-acetyltransferase 60, NatF catalytic subunit)
- NAT8 (N-acetyltransferase 8 (putative))
- NAT8B (N-acetyltransferase 8B (putative, gene/pseudogene))
- NCOA1 (nuclear receptor coactivator 1)
- NCOA2 (nuclear receptor coactivator 2)
- NCOA3 (nuclear receptor coactivator 3)
- OGA (O-GlcNAcase)
- OGT (O-linked N-acetylglucosamine (GlcNAc) transferase)
- PCGF2 (polycomb group ring finger 2)
- PER1 (period circadian regulator 1)
- PHF20 (PHD finger protein 20)
- POLE3 (DNA polymerase epsilon 3, accessory subunit)
- POLE4 (DNA polymerase epsilon 4, accessory subunit)
- POR (cytochrome p450 oxidoreductase)
- RUVBL1 (RuvB like AAA ATPase 1)
- RUVBL2 (RuvB like AAA ATPase 2)
- SAP130 (Sin3A associated protein 130)
- SGF29 (SAGA complex associated factor 29)
- SIRT1 (sirtuin 1)
- SMARCA4 (SWI/SNF related BAF chromatin remodeling complex subunit ATPase 4)
- SPI1 (Spi-1 proto-oncogene)
- SRCAP (Snf2 related CREBBP activator protein)
- SUPT3H (SPT3 homolog, SAGA and STAGA complex component)
- SUPT7L (SPT7 like, STAGA complex subunit gamma)
- TADA1 (transcriptional adaptor 1)
- TADA2A (transcriptional adaptor 2A)
- TADA3 (transcriptional adaptor 3)
- TAF1 (TATA-box binding protein associated factor 1)
- TAF10 (TATA-box binding protein associated factor 10)
- TAF1L (TATA-box binding protein associated factor 1 like)
- TAF5 (TATA-box binding protein associated factor 5)
- TAF5L (TATA-box binding protein associated factor 5 like)
- TAF6L (TATA-box binding protein associated factor 6 like)
- TAF9 (TATA-box binding protein associated factor 9)
- TCF3 (transcription factor 3)
- TRIM16 (tripartite motif containing 16)
- TRRAP (transformation/transcription domain associated protein)
- USP22 (ubiquitin specific peptidase 22)
- WDR5 (WD repeat domain 5)
- YEATS2 (YEATS domain containing 2)
- YEATS4 (YEATS domain containing 4)

Link: http://amigo.geneontology.org/amigo/term/GO:0018394
